# HLA-G

Organism: Homo sapiens
Source: Harmonizome dataset Pathway Commons Protein-Protein Interactions
Set type: interacting protein
Association: protein-protein associations from low-throughput or high-throughput protein-protein interaction data
Measurement: association by data aggregation

major histocompatibility complex, class I, G. HLA-G belongs to the HLA class I heavy chain paralogues. This class I molecule is a heterodimer consisting of a heavy chain and a light chain (beta-2 microglobulin). The heavy chain is anchored in the membrane. HLA-G is expressed on fetal derived placental cells. The heavy chain is approximately 45 kDa and its gene contains 8 exons. Exon one encodes the leader peptide, exons 2 and 3 encode the alpha1 and alpha2 domain, which both bind the peptide, exon 4 encodes the alpha3 domain, exon 5 encodes the transmembrane region, and exon 6 encodes the cytoplasmic tail. [provided by RefSeq, Jul 2008] (NCBI Entrez Gene Database, 3135)

Genes (20):
PDIA3 FAF2 KLRD1 HLA-F TAPBP TAF1 LILRB1 TAP2 B2M CALR CANX LILRB2 KIR2DL4 HLA-E CD8A COPB1 ONECUT1 TAP1 HLA-A UBC

Link: http://www.ncbi.nlm.nih.gov/gene/3135
